Gene set: plateletderived
Species: Homo sapiens
Database: Harmonizome dataset GeneRIF Biological Term Annotations
Set type: biological term
Association: gene-biological term associations from literature-supported statements describing functions of genes
Measurement: association by literature curation

Genes (113):
AGAP1 AKT1 ANAPC5 ANGPT2 APEX1 APOE APP AXIN1 BAD BRAF CAMP CAV1 CCL5 CD40LG CD44 CDKN2A CLEC2A CPB2 CTNNB1 CXCL12 CXCL5 CXCL8 CXCR4 CYBA DAB2
DDX5 DGKZ DOCK4 DRD4 EFNB2 EGFR ETS1 ETV6 F3 F5 F8 FBN1 FBN2 FGF2 FGFR1 FLT4 FN1 GP6 GRK5 HABP2 HDAC7 IGFBP3 IL15 IL1R1 IL6
IQGAP1 ITGA2 ITGAV ITGB1 JAK2 JUN KDR KIT LEP LRP1 MAPK7 MCAM MET MIF MMP2 MTOR MYB NHERF1 NOX5 NPPC NR4A3 NTF3 P2RY1 P2RY12 PDGFA
PDGFB PDGFC PDGFD PDGFRA PDGFRB PECAM1 PF4 PLAU PLCG1 PLD1 PLD2 PRNP PRR5 PSAP RAC1 RET RPS6KB1 SELP SP1 SRC STAT3 STAT6 TGFB1 TGFB2 THBD
THBS1 TNC TNFRSF11B TNFSF14 TPH1 TREML1 VEGFA VEGFC VIM VWF WIPF2 WT1 ZFHX3
